Organism: Homo sapiens
Source: DisGeNET, all sources
Class: Disease or Syndrome

Score below 0.1, mostly text-mined (56):
TNF, IL1B, IL10, IL6, CAMP, IL1A, IL1RN, VDR, CTSC, CXCL8, MMP8, SELE, GCFC2, TIMP1, AGT, AGTR1, APOE, BCHE, CCR5, CYP1A1, ACE, DEFB1, HIF1A, HLA-A, HLA-B,
IL4, CXCR1, IL9, IL12B, IL13, IL17A, IL18, KIR2DL4, LRP5, MMP1, MMP2, MMP9, MMP12, NOS3, SERPINE1, PLAT, RASA1, SOD2, TIMP2, TLR2, TLR4, RGS6, IL37, NLRP2, SLURP1,
NOD2, NLRP3, IFNL1, MIR146A, C20orf181, BOP

Disease: Aggressive periodontitis, generalized
UMLS: C1719495
